# Notch receptor processing

Organism: Homo sapiens
Source: Gene Ontology annotations
Aspect: biological process
Evidence codes: IBA biological aspect of ancestor; IDA direct assay; IEA electronic annotation; IMP mutant phenotype; ISS sequence or structural similarity; NAS non-traceable author statement; TAS traceable author statement

The series of successive proteolytic cleavages of the Notch protein, which result in an active form of the receptor.

Genes annotated directly (8):
- PSENEN (presenilin enhancer, gamma-secretase subunit): involved in, NAS PMID:10206645; TAS PMID:15274632; IBA
- APH1A (aph-1A gamma-secretase subunit): involved in, NAS PMID:10206645; IMP PMID:12297508; TAS PMID:15274632; IDA PMID:27608597; 1 more
- PSEN2 (presenilin 2): involved in, NAS PMID:10206645; TAS PMID:15274632; IEA
- GALNT11 (polypeptide N-acetylgalactosaminyltransferase 11): involved in, ISS
- APH1B (aph-1B gamma-secretase subunit): involved in, NAS PMID:10206645; IDA PMID:27608597; IBA
- NCSTN (nicastrin): involved in, NAS PMID:10206645; IMP PMID:12297508; TAS PMID:15274632; IDA PMID:27608597; 1 more
- ADAM17 (ADAM metallopeptidase domain 17): involved in, IDA PMID:24226769
- PSEN1 (presenilin 1): involved in, NAS PMID:10206645; TAS PMID:15274632; IDA PMID:27608597; IEA

Complexes and other annotated entities (4):
- Gamma-secretase complex, APH1B-PSEN1 variant: involved in, NAS PMID:10206645
- Gamma-secretase complex, APH1A-PSEN1 variant: involved in, NAS PMID:10206645
- Gamma-secretase complex, APH1A-PSEN2 variant: involved in, NAS PMID:10206645
- Gamma-secretase complex, APH1B-PSEN2 variant: involved in, NAS PMID:10206645

Further genes annotated to more specific terms (1):
TM2D3

Identifier: GO:0007220
Synonyms: N receptor processing
Parent terms: is a protein metabolic process
Child terms with annotated genes: Notch receptor processing, ligand-dependent (1); Notch receptor processing, ligand-independent (1)
